Phenotype: Frontal balding
Species: Homo sapiens
Database: Human Phenotype Ontology gene annotations
Description: Absence of hair in the anterior midline and/or parietal areas.
Identifier: HP:0002292
Parent terms: is a Acquired abnormal hair pattern

Genes with this phenotype in their diseases (17):
- ABCD1 (ATP binding cassette subfamily D member 1): Adrenomyeloneuropathy (ORPHA:139399, occasional)
- ALMS1 (ALMS1 centrosome and basal body associated protein): Alström syndrome (ORPHA:64, occasional)
- AP2M1 (adaptor related protein complex 2 subunit mu 1): Epilepsy with myoclonic-atonic seizures (ORPHA:1942, very rare)
- CHD2 (chromodomain helicase DNA binding protein 2): Epilepsy with myoclonic-atonic seizures (ORPHA:1942, very rare)
- CNBP (CCHC-type zinc finger nucleic acid binding protein): myotonic dystrophy type 2 (OMIM:602668)
- DMPK (DM1 protein kinase): myotonic dystrophy type 1 (OMIM:160900)
- GJA5 (gap junction protein alpha 5): chromosome 1q21.1 deletion syndrome (OMIM:612474, 1/21)
- GJA8 (gap junction protein alpha 8): chromosome 1q21.1 deletion syndrome (OMIM:612474, 1/21)
- NEXMIF (neurite extension and migration factor): Epilepsy with myoclonic-atonic seizures (ORPHA:1942, very rare)
- NR3C1 (nuclear receptor subfamily 3 group C member 1): Generalized glucocorticoid resistance syndrome (ORPHA:786, occasional)
- PQBP1 (polyglutamine binding protein 1): X-linked intellectual disability, Porteous type (ORPHA:93945, frequent)
- RNU4-2 (RNA, U4 small nuclear 2): neurodevelopmental disorder with hypotonia, brain anomalies, distinctive facies, and absent language (OMIM:620851, 1/49)
- SCN1A (sodium voltage-gated channel alpha subunit 1): Epilepsy with myoclonic-atonic seizures (ORPHA:1942, very rare)
- SLC2A1 (solute carrier family 2 member 1): Epilepsy with myoclonic-atonic seizures (ORPHA:1942, very rare)
- SLC6A1 (solute carrier family 6 member 1): Epilepsy with myoclonic-atonic seizures (ORPHA:1942, very rare)
- SYNGAP1 (synaptic Ras GTPase activating protein 1): Epilepsy with myoclonic-atonic seizures (ORPHA:1942, very rare)
- WNT4 (Wnt family member 4): Müllerian aplasia and hyperandrogenism (ORPHA:247768, very frequent)
